Transcription factor: LMX1B (LIM homeobox transcription factor 1 beta)
Species: Homo sapiens
Database: ChEA3 tissue library, all tissues
Content: genes co-expressed with the factor in samples of this tissue

Co-expressed genes (300):
SLC4A11, COL8A2, MYOC, MGARP, COL4A3, LCNL1, FGF10, COL4A4, NTN1, TMEM114, AJAP1, PLK5, CA12, NDNF, GATA3, SULF2, CPAMD8, IQANK1, CDON, POU6F2, KERA, GFRA1, PITX2, XAGE3, LMX1A,
BCAS3, GTF2IRD1, RERG, CACNG4, TBX2, OLFML1, GAP43, FRMPD1, BMP7, STARD10, SP6, KRT8, DENND2A, ATP6V1B1, SEMA4C, TINCR, ARHGAP40, RBBP8NL, MED15P9, TFAP2B, IFT22, HID1, PLXNA3, PEG10, STMN2,
IRX5, FKRP, CELSR2, PTGDS, SHH, RNF223, ESRP2, DDR1, PLEKHG5, BASP1, SIGLEC6, NCAM1, DKK2, PIP5K1B, GREB1, IGFBP2, EPN3, TFF1, SBK1, FOXA1, IGSF3, USP32P3, NPAS3, SLC6A4, TBC1D9,
BEX2, SLC9A4, RP11-3D23.1, PCDHAC1, MORN3, KIAA1549, TMEM178A, ZBTB42, PGM2L1, CELSR1, SULT1E1, BEX3, MTATP8P2, FEV, SLC39A6, VANGL2, DACH1, HCAR1, AL354828.2, ATP9A, TLCD2, LDOC1, DCLK1, CYB561, FAM197Y7,
COX6C, IRS1, CDC42BPG, POU3F3, RPS6KL1, N4BP3, MTND4P30, HOXC13, PTPRO, FUT1, OR13I1P, TMEM132C, MYO7A, IRX2, SACK1H, ZBTB8A, NME6, GLIS1, EFHD1, DISP2, EN1, ANXA9, PAK3, AC004953.1, BCAM,
ZBTB8B, DDC, SPDEF, PROM2, HES1, LRRC57, CCNB3P1, XBP1, TCF23, EGLN3, PCGF2, SCUBE2, RHPN1, RP11-648O15.1, MAGI2, APP, HMGN2P4, PLEKHH3, ANKUB1, CA5A, KRT18, HAUS1P1, SCN3A, GTF2IRD2, STAC2,
PBX1, ESR1, XKR4, TRIM37, ERCC4, RP11-382D8.5, ZNF793, ZNF428, OBSL1, LLGL2, ACBD7, QPCTL, DPYSL5, TSPAN11, SH3GLB2, ARHGEF37, HERC2P5, PCDHGB6, ZNF283, CBX8, SPIRE2, GABPB2, MCHR1, HERC2P8, C2orf92,
MSI2, ALDH7A1, STOX2, FAHD1, GTF2IP1, C2orf81, NOTCH3, GRAMD2A, PCDH7, RTN4RL1, NR1D1, MEIS3, SYT13, RILPL1, PTGES3L, CASKIN2, TMSB10, NSG2, TMEM64, TENM4, NHERF1, KIF21A, C6orf141, MID1, COL4A5,
SRGAP3, KIF9, PALM2AKAP2, C4orf36, SCN3B, CDH1, SEMA4F, CLCN2, ARX, SULT2B1, BEX1, LRP2, TSPAN6, CHST6, RAB3C, IL20, PRSS8, COL26A1, UBXN2A, MAP6, NTRK3, ULK2, RUFY3, ALDH3B2, MTND5P16,
PBX3, CTC-281F24.3, SORCS3, AC110926.4, FTLP10, CTC-563A5.4, AHCYP2, TCTN2, SLC52A1, RP11-618P17.4, TMEM116, ZNF70, PAGE4, CRIP2, LRRN2, IRX3, CX3CL1, MAP2, NHSL3, CCDC120, ZDHHC24, B4GALNT4, FOXI1, GSTT4, SLC35E1,
BCAS4, AKAP9, DBNDD1, GEMIN6, RPS6KB1, STAP2, SOX13, FREM2, NCALD, RP3-403A15.5, RP11-397J20.1, LRRC77P, BEX5, CA3, CACNA1H, MTATP8P1, DAND5, PDZRN3, P3H4, FGF7, SLIT2, KCNJ18, ZNF385A, PPP1R13L, SEZ6L2,
STK35, RP11-331G2.6, SDK2, ZNF382, ZIC1, CADM1, TMEM192, MTCO3P12, HSPD1P6, PHF21B, WWC1, RP11-307A17.2, CYP27C1, NDUFV3, TSLIG3C, FOXP4, AS3MT, PLCD3, ELAVL2, COX18, ALX4, CELF4, EN2, DLG5, COL4A6
